Organism: Homo sapiens
Source: Enrichr library GO Biological Process 2026
Set type: genes annotated to a Gene Ontology biological process
Resource: http://www.geneontology.org/

Genes (9):
PCK2, PCK1, FAHD1, ACLY, NIT2, MDH1B, FAHD2A, FAHD2B, MDH1

Gene set: Oxaloacetate Metabolic Process (GO:0006107)
